glycolytic process through fructose-6-phosphate
Macaca mulatta, Gene Ontology annotations

The chemical reactions and pathways resulting in the breakdown of a monosaccharide into pyruvate, occurring through a fructose-6-phosphate intermediate, with the concomitant production of ATP and NADH.

Identifier: GO:0061615
Synonyms: glycolysis through fructose-6-phosphate
Parent terms: is a glycolytic process
Child terms with annotated genes: glycolytic process through glucose-6-phosphate (8)
Aspect: biological process
Evidence codes: IEA electronic annotation

Genes annotated directly (1):
- PFKM (phosphofructokinase, muscle): involved in, IEA

Further genes annotated to more specific terms (7):
ALDOA ENO3 GAPDH HK1 HK2 PGAM2 TPI1
